Organism: Homo sapiens
Source: Harmonizome dataset Pathway Commons Protein-Protein Interactions
Set type: interacting protein
Association: protein-protein associations from low-throughput or high-throughput protein-protein interaction data
Measurement: association by data aggregation

Genes (1854):
A1CF, AAK1, AAMP, AARS1, ABCE1, ABCF1, ABCF3, ABT1, ACAA2, ACACA, ACADM, ACAT1, ACIN1, ACLY, ACO2, ACOX1, ACP1, ACSM3, ACTA2, ACTB, ACTBL2, ACTC1, ACTL6A, ACTN1, ACTN4,
ACTR1A, ACTR2, ACTR3, ADAMTSL4, ADD3, ADNP, AFDN, AFG2A, AFG2B, AGL, AGO1, AGO2, AGO3, AHCY, AHNAK, AHSA1, AIFM1, AIMP1, AIMP2, AK2, AKAP1, AKAP8, AKR7A2, ALB, ALDH18A1,
ALDH1B1, ALDH2, ALDH3A2, ALDH5A1, ALDH9A1, ALDOA, ALDOC, ALKBH2, ALYREF, AMPD1, ANAPC1, ANAPC2, ANAPC7, ANK2, ANKFY1, ANKHD1, ANKRD17, ANKRD30B, ANLN, ANP32B, ANXA1, ANXA11, ANXA2, ANXA4, ANXA7,
AP1B1, AP2A1, AP2B1, AP2M1, AP2S1, AP3B1, APBB1IP, API5, APOBEC3B, APOBEC3C, APOE, APRT, APTX, AQR, ARAP1, ARCN1, ARF1, ARF4, ARF5, ARFGEF2, ARFIP1, ARG1, ARGLU1, ARHGEF1, ARHGEF2,
ARID1A, ARID3A, ARID3B, ARL2, ARPC3, ASCC2, ASCC3, ASF1A, ASF1B, ASPH, ATAD3A, ATF2, ATG16L1, ATG3, ATG4A, ATG4B, ATG7, ATIC, ATM, ATP1A1, ATP1A2, ATP5F1A, ATP5F1B, ATP5F1C, ATP5F1D,
ATP5ME, ATP5MG, ATP5PD, ATP5PO, ATP6V1G2, ATR, ATRX, ATXN2L, AUH, AURKA, AURKB, AZGP1, BABAM1, BAG4, BANF1, BAZ1A, BCAS2, BCKDHA, BCL2L2-PABPN1, BCL7C, BCLAF1, BEND5, BID, BLM, BLVRB,
BMI1, BMS1, BOLA2, BPIFC, BRD2, BRD4, BRD7, BRD8, BRIX1, BTAF1, BUB1, BUB1B, BUB3, BUD31, BYSL, BZW1, BZW2, C18orf32, C19orf53, C1QBP, C8orf33, CACYBP, CAD, CALML5, CALR,
CAMSAP3, CAND1, CANX, CAPG, CAPN1, CAPNS1, CAPRIN1, CAPZA1, CAPZB, CARD10, CARM1, CAT, CAVIN1, CAVIN3, CBL, CBR3, CBS, CBX3, CCAR1, CCDC59, CCDC86, CCNB1, CCNT1, CCT2, CCT3,
CCT4, CCT5, CCT6A, CCT7, CCT8, CD2AP, CDC16, CDC20, CDC23, CDC27, CDC42, CDC5L, CDC73, CDH1, CDK1, CDK12, CDK3, CDK4, CDK9, CDKN2AIP, CDSN, CELF1, CELF2, CFL1, CHCHD1,
CHCHD3, CHD1L, CHD3, CHD4, CHD7, CHD8, CHEK1, CHERP, CHMP2A, CHMP4B, CHTF18, CHTOP, CIRBP, CIZ1, CKAP4, CKAP5, CKB, CLASP1, CLIC1, CLINT1, CLP1, CLTA, CLTC, CLTCL1, CMAS,
CNBP, CNN3, CNOT1, CNOT10, CNOT12, CNOT3, CNP, COA6, COASY, COL17A1, COLGALT1, COPA, COPB1, COPB2, COPG1, COPG2, COPS3, COPS5, COPS6, CORO1C, COXFA4, CPAP, CPNE3, CPSF1, CPSF2,
CPSF3, CPSF4, CPSF6, CPSF7, CPT1A, CRKL, CRYBG1, CRYZ, CSDE1, CSE1L, CSK, CSNK1A1, CSNK2A1, CSNK2A2, CSNK2B, CSTA, CSTB, CSTF1, CSTF2, CSTF3, CTCF, CTNNA1, CTNND1, CTPS1, CTSA,
CTSD, CTSH, CTTN, CUL1, CUL2, CUL3, CUL4A, CUL4B, CUL5, CUL9, CWC15, CWF19L1, CYCS, CYP2C8, CYP4Z2P, DAP3, DARS1, DAZAP1, DBN1, DBR1, DCD, DCTN1, DCTN2, DCUN1D1, DDB1,
DDB2, DDOST, DDRGK1, DDX1, DDX17, DDX18, DDX19A, DDX19B, DDX20, DDX21, DDX23, DDX24, DDX27, DDX28, DDX39A, DDX39B, DDX3X, DDX41, DDX42, DDX46, DDX47, DDX5, DDX50, DDX54, DDX55,
DDX56, DDX6, DECR1, DENND3, DEPDC7, DGAT2L7P, DHCR24, DHRS2, DHX15, DHX16, DHX30, DHX36, DHX37, DHX38, DHX57, DHX8, DHX9, DIAPH1, DIAPH3, DIDO1, DIS3, DIS3L2, DKC1, DLAT, DLD,
DLST, DMAP1, DNAAF4, DNAH1, DNAJA1, DNAJA2, DNAJB1, DNAJC10, DNAJC13, DNAJC7, DNAJC9, DNM1L, DNM2, DNMT1, DOCK1, DOCK2, DOCK5, DOCK7, DOCK8, DOK1, DOK7, DPF2, DPY30, DRG1, DSC2,
DSG1, DSG4, DSP, DTYMK, DUS3L, DUT, DYNC1H1, DYNC1LI1, DYNC1LI2, EBNA1BP2, ECH1, ECT2, EDC4, EEF1A1, EEF1A2, EEF1B2, EEF1D, EEF1E1, EEF1G, EEF2, EEFSEC, EFTUD2, EHD1, EHD4, EHHADH,
EHMT1, EIF2AK2, EIF2B4, EIF2D, EIF2S1, EIF2S2, EIF2S3, EIF3A, EIF3B, EIF3C, EIF3D, EIF3E, EIF3F, EIF3G, EIF3H, EIF3I, EIF3K, EIF3L, EIF3M, EIF4A1, EIF4A2, EIF4A3, EIF4B, EIF4E, EIF4G1,
EIF4G2, EIF4H, EIF5A, EIF5A2, EIF5B, EIF6, ELAVL1, ELF2, ELP1, EMD, EMG1, EML4, ENAH, ENO1, ENO2, EPB41, EPB41L1, EPB41L3, EPB41L5, EPDR1, EPN1, EPPK1, EPRS1, EPS15, EPS15L1,
EPS8L2, ERAL1, ERCC1, ERCC6L, ERH, ERI1, ERLIN1, ESD, ESF1, ESYT1, ESYT2, ETF1, ETV6, EWSR1, EXOC1, EXOC2, EXOC3, EXOC4, EXOC5, EXOC7, EXOSC1, EXOSC10, EXOSC2, EXOSC3, EXOSC4,
EXOSC5, EXOSC6, EXOSC7, EXOSC9, EZR, F7, F8, FAF1, FAM120A, FAM91A1, FANCD2, FANCI, FAR1, FARSB, FASN, FASTKD2, FAU, FBL, FEN1, FERMT1, FERMT3, FGFBP1, FHOD1, FIP1L1, FKBP4,
FLCN, FLG, FLG2, FLNA, FLNB, FLNC, FLOT1, FMR1, FN1, FNIP1, FOXK1, FOXK2, FSCN1, FTO, FTSJ3, FUBP1, FUBP3, FUS, FXR1, FYCO1, FYTTD1, G3BP1, G3BP2, GABARAP, GABARAPL1,
GABARAPL2, GADD45A, GALK1, GANAB, GAPDH, GAR1, GARS1, GART, GATAD2A, GATAD2B, GCN1, GEMIN2, GEMIN4, GEMIN5, GEMIN6, GFAP, GGH, GLA, GLO1, GLRX3, GM2A, GMDS, GMPPA, GMPS, GNA14,
GNAI3, GNAS, GNB1L, GNB3, GNL2, GNL3, GOLGA7, GOLGB1, GP1BB, GPATCH4, GPC4, GPC6, GPI, GPKOW, GPS2, GRB2, GRB7, GRSF1, GRWD1, GSDME, GSN, GSPT1, GSTK1, GSTP1, GTF2B,
GTF2E1, GTF2I, GTF3C1, GTF3C2, GTF3C3, GTF3C4, GTF3C5, GTPBP1, GTPBP10, GTPBP4, GUCY2F, GUF1, GULP1, GYG1, GYS1, H1-0, H1-1, H1-10, H1-2, H1-3, H1-4, H1-5, H2AC4, H2AZ2, H2BC1,
H2BC13, H2BC21, H3-4, H4C6, HACD3, HADHA, HADHB, HARS1, HARS2, HAT1, HAUS7, HBA2, HBE1, HBG1, HBG2, HBS1L, HBZ, HDAC1, HDAC2, HDLBP, HEATR1, HELLS, HERC2, HEXIM1, HIC2,
HIP1, HIP1R, HIRA, HK2, HKDC1, HLA-B, HLTF, HMGA1, HMGA2, HMGB1, HMGB2, HMGB3, HNF4A, HNRNPA0, HNRNPA1, HNRNPA2B1, HNRNPA3, HNRNPAB, HNRNPC, HNRNPCL1, HNRNPD, HNRNPDL, HNRNPF, HNRNPH1, HNRNPH2,
HNRNPH3, HNRNPK, HNRNPL, HNRNPLL, HNRNPM, HNRNPR, HNRNPU, HNRNPUL1, HNRNPUL2, HP1BP3, HPRT1, HPSE, HSD17B10, HSD17B4, HSDL2, HSP90AA1, HSP90AA2P, HSP90AB1, HSP90AB2P, HSP90B1, HSPA12A, HSPA1B, HSPA1L, HSPA4, HSPA4L,
HSPA5, HSPA6, HSPA7, HSPA8, HSPA9, HSPB1, HSPD1, HSPE1, HSPH1, HTATSF1, HUWE1, HYOU1, IARS1, IFI16, IGF2BP1, IGF2BP2, IGF2BP3, IGF2R, IGHG1, IGHG2, IGHM, IGKV1-5, IK, ILF2, ILF3,
ILK, IMMT, IMP3, IMPDH2, INPPL1, INTS1, INTS12, INTS13, INTS3, INTS6, INTS8, IPO5, IPO7, IPO9, IQCB1, IQGAP1, IQGAP2, IQSEC1, IRGQ, IRS4, IST1, ISY1, ITGA4, ITGA5, ITPK1,
ITSN2, JUP, KANSL1, KARS1, KBTBD6, KCNAB1, KCNAB2, KCNH2, KCTD12, KDM1A, KEAP1, KHDRBS1, KHSRP, KIDINS220, KIF11, KIF21A, KIF27, KIF2A, KIF2C, KIF4A, KIFBP, KIFC1, KLHL12, KMT2D, KNL1,
KPNA1, KPNA2, KPNB1, KRT1, KRT10, KRT13, KRT14, KRT16, KRT17, KRT19, KRT2, KRT24, KRT27, KRT3, KRT31, KRT33B, KRT35, KRT4, KRT5, KRT6A, KRT6B, KRT6C, KRT71, KRT75, KRT76,
KRT77, KRT78, KRT8, KRT80, KRT82, KRT85, KRT9, KTI12, KYAT3, LAD1, LAMA5, LANCL1, LARP1, LARP4, LARP4B, LARS1, LAS1L, LDHA, LDLRAP1, LENG9, LETM2, LGALS1, LGALS3BP, LGALS7B, LGMN,
LIG3, LIMS1, LIN28B, LIN7A, LIN7C, LLGL1, LMNA, LMNB1, LMO7, LONP1, LRPPRC, LRRC1, LRRC15, LRRC40, LRRC47, LRRC59, LRWD1, LSG1, LSM1, LSM12, LSM14A, LSM14B, LSM2, LSM3, LSM4,
LSM6, LSM7, LTV1, LUC7L, LUC7L2, LUC7L3, LYAR, LYPLA1, LYPLA2, LYZ, MACF1, MACROD1, MACROH2A1, MAD1L1, MAGED2, MAGEE2, MAGT1, MAP1A, MAP1B, MAP1LC3A, MAP1LC3B, MAP1S, MAP2K2, MAP2K3, MAP2K4,
MAP2K7, MAP4, MAP4K4, MAP7, MAP7D1, MAPK1, MAPRE1, MARCKS, MARK2, MARK3, MARS1, MAT2A, MATR3, MBD3, MBNL1, MCCC2, MCM2, MCM3, MCM4, MCM5, MCM7, MDH2, MDN1, MED1, MED12,
MED12L, MED16, MED4, MELK, MEMO1, METTL1, METTL13, METTL17, MGME1, MICU1, MICU2, MIF, MLH1, MLKL, MMP2, MOGS, MORF4L1, MORF4L2, MOV10, MPG, MPHOSPH10, MPO, MPP2, MRE11, MRM1,
MRPL11, MRPL12, MRPL15, MRPL18, MRPL19, MRPL40, MRPL41, MRPL43, MRPL48, MRPL53, MRPS11, MRPS12, MRPS14, MRPS15, MRPS17, MRPS18B, MRPS18C, MRPS2, MRPS22, MRPS23, MRPS26, MRPS27, MRPS28, MRPS31, MRPS34,
MRPS35, MRPS7, MRPS9, MRTO4, MSH2, MSH3, MSH6, MSI2, MTA2, MTA3, MTAP, MTDH, MTHFD1, MTHFD1L, MTPN, MTREX, MVP, MYBBP1A, MYCBP2, MYH9, MYL6, MYO15B, MYO18A, MYO1B, NAA15,
NAA38, NACA, NACC1, NAP1L1, NAP1L4, NAPA, NARS1, NARS2, NAT10, NBN, NBR1, NCAPD2, NCAPD3, NCAPG, NCAPH, NCBP1, NCOA5, NCOA7, NCOR1, NCOR2, NDC80, NDUFA2, NDUFS1, NDUFS3, NEDD4,
NEDD8, NEK1, NEK9, NELFB, NELFCD, NF1, NFIC, NFKB1, NFKB2, NIBAN2, NIF3L1, NIP7, NIPBL, NIPSNAP1, NIPSNAP2, NKRF, NME1, NME2, NME4, NMT1, NOA1, NOB1, NOC2L, NOC3L, NOC4L,
NOLC1, NOM1, NONO, NOP14, NOP16, NOP2, NOP53, NOP56, NOP9, NPM1, NQO1, NR2C2, NR2F2, NR2F6, NRG1, NSF, NSMAF, NSUN2, NSUN5, NTPCR, NUCLEOLIN, NUDC, NUDT1, NUDT16, NUDT16L1,
NUDT21, NUF2, NUP107, NUP153, NUP155, NUP188, NUP210, NUP214, NUP37, NUP88, NUP93, NUSAP1, NXF1, OAT, OLA1, ORC2, ORC3, OXSR1, P4HB, PABPC1, PABPC4, PABPN1, PACS1, PAFAH1B3, PAICS,
PAIP2, PAK1, PAK4, PARP1, PARP2, PARP4, PARVA, PARVB, PATL1, PATZ1, PAXIP1, PBRM1, PBXIP1, PCBD1, PCBP1, PCBP2, PCF11, PCM1, PCMT1, PCNA, PCNT, PDCD10, PDCD6, PDCD6IP, PDHA1,
PDHB, PDIA3, PDIA6, PDLIM7, PDXK, PEBP1, PECR, PEF1, PEG10, PEG3, PELO, PELP1, PES1, PFDN2, PFKL, PFKM, PFKP, PFN1, PFN2, PGAM2, PGAM5, PGD, PGK1, PHB1, PHB2,
PHF3, PHF5A, PHGDH, PI4KA, PICALM, PIK3R2, PIK3R4, PIN1, PIP, PIP4K2A, PKM, PKN2, PKP1, PKP3, PLCD3, PLEC, PLK1, PLOD1, PLOD3, PLRG1, PLS3, PMVK, PNKP, PNN, PNO1,
PNP, PNPLA6, POF1B, POFUT2, POGZ, POLB, POLD1, POLD2, POLD3, POLDIP3, POLE, POLG, POLG2, POLR1A, POLR1C, POLR1G, POLR2A, POLR2B, POLR2C, POLR2D, POLR2E, POLR2H, POLR2I, POLR3A, POLR3B,
POLR3C, POLR3D, POLR3E, POLR3F, POLRMT, POP1, POP4, PPA1, PPFIA1, PPIA, PPID, PPIG, PPIH, PPIL1, PPM1D, PPP1CA, PPP1CB, PPP1CC, PPP1R10, PPP2CA, PPP2R1A, PPP2R1B, PPP2R2B, PPP3CB, PPT1,
PRCC, PRDX1, PRDX2, PRDX3, PRDX4, PRDX6, PRH2, PRKAA1, PRKAG1, PRKAR2A, PRKCI, PRKCZ, PRKDC, PRMT1, PRMT5, PRP4K, PRPF19, PRPF3, PRPF31, PRPF38B, PRPF39, PRPF4, PRPF40A, PRPF6, PRPF8,
PRPH, PRRC2A, PRRC2C, PSIP1, PSMA1, PSMA4, PSMA6, PSMA7, PSMB1, PSMB2, PSMB5, PSMC1, PSMC2, PSMC3, PSMC4, PSMC5, PSMC6, PSMD1, PSMD11, PSMD12, PSMD13, PSMD2, PSMD3, PSMD9, PSME3,
PSPC1, PSTPIP2, PTBP1, PTBP2, PTBP3, PTCD3, PTGES3, PTPN11, PTPN23, PUF60, PUM1, PUM2, PUM3, PURA, PUS1, PUS7, PWP1, PYCR1, PYGL, QARS, QKI, QPCT, RAB10, RAB11FIP5, RAB15,
RAB1A, RAB33B, RAB35, RAB39A, RAB3GAP2, RAB7A, RAC1, RAC2, RACGAP1, RACK1, RAD18, RAD21, RAD50, RAE1, RALY, RAMAC, RAN, RANBP1, RANBP2, RANBP6, RANGAP1, RAP1B, RAP2B, RARS1, RARS2,
RASAL3, RASSF1, RASSF5, RAVER1, RBBP4, RBBP5, RBBP6, RBBP7, RBM10, RBM12, RBM12B, RBM14, RBM15, RBM15B, RBM17, RBM19, RBM22, RBM26, RBM27, RBM28, RBM3, RBM34, RBM39, RBM4, RBM42,
RBM45, RBM4B, RBM7, RBMX, RBMXL2, RCBTB1, RCC1, RCC2, RCN2, RCOR1, RDX, RECQL, RFC1, RFC2, RFC3, RFC4, RFC5, RFX1, RFX5, RIF1, RING1, RIOK1, RNASEH1, RNF130, RNF17,
RNF2, RNF32-DT, RNMT, RNPS1, RO60, ROCK2, RPA1, RPA2, RPA3, RPF2, RPL10, RPL10A, RPL10L, RPL11, RPL12, RPL13, RPL13A, RPL14, RPL15, RPL17, RPL18, RPL18A, RPL19, RPL21, RPL22,
RPL23, RPL23A, RPL24, RPL26, RPL26L1, RPL27, RPL27A, RPL28, RPL3, RPL30, RPL31, RPL32, RPL34, RPL35, RPL35A, RPL36, RPL36A, RPL37, RPL37A, RPL38, RPL4, RPL5, RPL6, RPL7, RPL7A,
RPL7L1, RPL8, RPLP0, RPLP1, RPLP2, RPN1, RPP30, RPP38, RPS10, RPS11, RPS12, RPS13, RPS14, RPS15, RPS15A, RPS16, RPS17, RPS18, RPS19, RPS2, RPS20, RPS21, RPS23, RPS24, RPS25,
RPS26, RPS27, RPS28, RPS29, RPS3, RPS3A, RPS4X, RPS4Y1, RPS4Y2, RPS5, RPS6, RPS6KA4, RPS6KB2, RPS7, RPS8, RPS9, RPSA, RPTN, RRP1, RRP12, RRS1, RSL1D1, RTCA, RTCB, RTRAF,
RUVBL1, RUVBL2, RXRB, S100A10, S100A11, S100A16, S100A7, S100A8, S100A9, SAFB, SAFB2, SAMHD1, SAR1B, SARNP, SARS1, SART1, SART3, SBDS, SCAF11, SCAF8, SCAMP3, SCAP, SCO2, SCRIB, SCYL2,
SDAD1, SDCBP, SDHA, SDHB, SEC23A, SEC23B, SEC24A, SEC24B, SEC24C, SEC31A, SEC31B, SEC61A1, SEH1L, SENP3, SEPTIN7, SEPTIN9, SERBP1, SERPINB13, SERPINB2, SERPINB3, SERPINB4, SERPINH1, SET, SETX, SF1,
SF3A1, SF3A2, SF3A3, SF3B1, SF3B2, SF3B3, SF3B4, SF3B5, SFI1, SFN, SFPQ, SGPL1, SHC1, SHMT1, SHMT2, SHOC2, SHROOM3, SIN3A, SLC16A1, SLC1A3, SLC25A13, SLC25A3, SLC25A5, SLC25A6, SLC27A2,
SLC2A1, SLC3A2, SLIRP, SLK, SLTM, SMARCA2, SMARCA4, SMARCA5, SMARCAD1, SMARCAL1, SMARCB1, SMARCC1, SMARCC2, SMARCD1, SMARCE1, SMC1A, SMC2, SMC3, SMC4, SMCHD1, SMN2, SMU1, SMURF2, SNAPC4, SND1,
SNRNP200, SNRNP27, SNRNP40, SNRNP70, SNRPA, SNRPA1, SNRPB, SNRPB2, SNRPC, SNRPD1, SNRPD2, SNRPD3, SNRPE, SNRPF, SNRPG, SNUPN, SNW1, SNX12, SNX2, SNX3, SOD1, SOX15, SOX2, SPATS2L, SPEN,
SPTAN1, SPTBN1, SQSTM1, SREK1, SRI, SRM, SRP14, SRP19, SRP54, SRP68, SRP72, SRP9, SRPRB, SRPX, SRRM1, SRRM2, SRRT, SRSF1, SRSF10, SRSF11, SRSF2, SRSF3, SRSF4, SRSF5, SRSF6,
SRSF7, SRSF9, SSB, SSBP1, SSR4, SSRP1, SSUH2, STAB1, STAG1, STAG2, STAT3, STAT5B, STAU1, STBD1, STIP1, STK24, STK3, STK4, STMN1, STOM, STON2, STRAP, STRBP, SUB1, SUGT1,
SUMO1, SUMO2, SUPT16H, SUPV3L1, SYK, SYMPK, SYNCRIP, SYNE1, TAF12, TAF15, TAF5L, TAF9, TAGLN2, TANC2, TAOK1, TARDBP, TARS1, TARS2, TBC1D15, TBC1D2B, TBL1XR1, TCERG1, TCP1, TDRD5, TECR,
TEFM, TENM3, TEX10, TF, TFAM, TFB2M, TFG, TFPI, TGM1, TGM3, THAP1, THAP11, THOC1, THOC2, THOC6, THRAP3, THUMPD1, THY1, TIA1, TIMM50, TJP1, TJP2, TLN1, TLN2, TMC1,
TMED10, TMEM109, TMEM160, TMEM214, TMOD3, TMPO, TNFAIP2, TNPO1, TNRC6B, TOMM34, TOMM40, TOP1, TOP2A, TOX4, TP53, TPI1, TPR, TPX2, TRA2A, TRA2B, TRAP1, TRIM21, TRIM25, TRIM28, TRIM29,
TRIM41, TRIM45, TRIP12, TRIP13, TRMT112, TRMT1L, TRMT2A, TRMT6, TRMT61A, TRRAP, TRUB1, TSG101, TSLIG2, TSLIG3A, TSLIG3B, TSN, TSR1, TSR2, TTBK2, TTC9C, TTK, TTLL12, TTN, TUBA1C, TUBA3C,
TUBA3E, TUBA4A, TUBB, TUBB1, TUBB2A, TUBB3, TUBB4B, TUBB6, TUBG1, TUBGCP2, TUBGCP3, TUBGCP4, TUFM, TUT4, TWF1, TXN, TYMS, U2AF1, U2AF2, U2SURP, UBA5, UBA52, UBAP2L, UBC, UBE2D2,
UBE2L3, UBE2M, UBE2N, UBE2NL, UBE2Q1, UBE2S, UBL4A, UBL5, UBN1, UBR4, UCHL5, UCK2, UFL1, UFM1, UHRF1, UMPS, UNC45A, UNC80, UPF1, UPF2, USO1, USP10, USP24, USP39, USP48,
UTP14A, UTP18, UTP23, UTP3, VAMP8, VAPA, VARS1, VASP, VCAM1, VCL, VCP, VDAC1, VDAC2, VIM, VPS33A, VPS33B, VPS35, VPS36, VPS51, VRK1, VSIG8, VTA1, VTN, WAPL, WBP2,
WDFY3, WDR11, WDR18, WDR33, WDR36, WDR45B, WDR48, WDR5, WDR6, WDR62, WDR77, WIZ, WRNIP1, XAB2, XPNPEP3, XPO1, XPO5, XPO6, XRCC1, XRCC5, XRCC6, XRN2, YAE1, YARS1, YBX1,
YBX3, YEATS4, YES1, YLPM1, YTHDC2, YTHDF1, YTHDF2, YWHAB, YWHAE, YWHAQ, YWHAZ, YY1, ZBTB7C, ZC2HC1A, ZC3H15, ZC3H4, ZC3HAV1, ZC3HAV1L, ZC3HC1, ZCCHC3, ZCCHC8, ZFP91, ZNF207, ZNF326, ZNF510,
ZNF638, ZNF787, ZRANB2, ZYX

Set: TIAL1
TIA1 cytotoxic granule-associated RNA binding protein-like 1. The protein encoded by this gene is a member of a family of RNA-binding proteins, has three RNA recognition motifs (RRMs), and binds adenine and uridine-rich elements in mRNA and pre-mRNAs of a wide range of genes. It regulates various activities including translational control, splicing and apoptosis. Alternate transcriptional splice variants, encoding different isoforms, have been characterized. The different isoforms have been show to function differently with respect to post-transcriptional silencing. [provided by RefSeq, Jul 2008] (NCBI Entrez Gene Database, 7073)
Link: http://www.ncbi.nlm.nih.gov/gene/7073
